# HCA2 (AT5G62940) (part 1 of 6)

Organism: Arabidopsis thaliana
Source: AGRIS AtRegNet

DAP-seq targets, PMID 27203113 (16455):
AT1G22870, AT3G23910, BIG, AT2G36570, AT4G24030, MYB74, AT1G76210, AT5G54200, AT5G60260, AT3G62499, AT5G16070, AT2G31620, AT4G19095, AT4G19410, AT5G32345, AT5G43150, AT5G33402, MIR447b, GRP17, SWEET11, AT1G23330, AT5G17930, PUM12, AT3G17950, IDD11,
CBF1, AT4G15020, AT4G32370, MYB11, AT3G51057, AT2G30310, AT5G22400, AT1G11740, AT1G44810, AT2G02720, AT3G07230, AT5G03850, SHR, AT1G34590, AT1G43723, AT3G03620, IQD22, MLO8, AT1G56670, EMB2369, PHB7, AT3G27831, EMB2423, AT4G04296, CPI1,
IRX15-L, KT1, AT4G24710, AT1G47940, PSY1R, AT1G32250, iqd21, RFR1, GGPS1, ERD2B, IQD13, AT2G39950, AT4G08872, AT5G22190, LBD33, AT2G35850, AT3G28670, AT2G18876, AT2G15320, AT4G07696, AT5G60250, AT2G15170, AT4G13780, AT3G48980, AT3G58200,
AT3G22345, RSL4, AT4G28340, Tic62, ALL1, GA3OX1, ASHH3, AT5G11570, AT5G38070, CWINV2, AT2G43090, AT2G14440, AT5G57123, AT1G77525, CAX9, AT1G73230, AT4G09462, AT1G78170, AT5G59940, AT5G66817, AT2G14420, AT4G19112, MYB3, P5CS1, SK 11,
AT4G11430, AT5G41580, AT5G65040, MIR850, AT1G62301, AT4G19400, ACR11, AT1G72141, AT5G19130, HSFB3, AT2G13975, AT1G51645, KCS9, AT5G60553, AT5G61570, AT2G28460, AT1G47980, AT5G03990, AT5G57410, ELI3-2, AT1G72500, AT1G10020, AT2G20595, AT1G80530, AT3G21965,
CSN6B, IDH-VI, AT5G43800, TCH4, AT4G12820, AT5G28230, AT5G07810, AT1G13940, AT2G16960, AT2G24755, AT3G57720, AT4G10895, AT2G04050, SRF3, AT1G36950, AT5G41030, AT1G22570, AT2G28920, AT1G12320, ERD2, AT1G36732, AT2G42320, AT1G36510, AT5G39490, HB-1,
AT1G58122, EXO, AT4G21140, CYP71B11, PAH1, AT4G17700, MRPL11, AT1G69840, AT1G35340, BGLU16, AT5G48675, ATMPK13, LCR31, UCNL, AT1G42980, AT4G14820, NP1, EFS, AT1G36990, MIR156e, AT1G02770, RTFL15, AT3G22421, AT4G13996, AT3G22440,
AT1G55820, PHYA, PDF1.5, AtVEX1, AT1G69580, AT4G05497, AT1G17930, COW1, AT5G46150, AT5G08430, CP29, MYB34, SIS3, AT5G56120, AT5G12970, AT5G16550, ST4A, LEP, LSM3A, LBD5, TOC64-V, emb2734, PDLP7, AT3G44950, AT5G45200,
PDLP2, AT2G26620, AT5G63550, AT2G03420, AT3G03726, AT2G28580, AT3G61389, AT5G26090, AT3G03770, UMAMIT12, AT1G50450, AT5G64130, AT1G69650, ARL, AT1G71140, AT5G48205, SLY1, AT2G23300, ARL2, AT4G30940, FRK1, AT1G11185, AT5G47490, AT5G52940, AT5G28495,
SHW1, AGAL1, AT3G06520, ICL, EOL1, PRK4, AT1G52695, AT1G47900, CID3, AT5G14410, AT3G45243, NPH3, AT2G06235, MEE13, AT3G28985, AT1G68410, AT5G47150, AT3G43410, AT1G24320, PRA1.B2, AT1G68230, AT5G33070, GlcNAc1pUT1, AT1G69030, AT5G28642,
AT1G21973, AT4G08540, AT2G20780, ERS1, SIGC, AT2G34000, AT3G30722, AT5G01715, CLE7, NIP1, AT1G06200, AT5G57580, AT4G32350, DOF4.3, AT3G29460, ALPHA DOX2, 3xHMG-box1, PDK, CDKC;1, XTH31, AT5G56260, J8, AT5G47800, AT5G32522, IMPA-5,
AT4G37570, AT1G68820, KTI1, AT5G51770, AT1G54460, FH8, RFC3, AT4G18690, XTH32, HB34, LSH5, AT5G16880, AT5G34867, AT1G43660, AT5G07675, AT5G63087, ESR1, AT3G11405, AT4G39345, AT1G60070, NAC048, AT1G27565, DIN10, DMC1, LETM1,
DL1C, AT1G78922, 4CL8, WRKY75, AACT1, AT4G23680, AT1G62050, AT4G17360, AT4G17440, cPT9, AT3G42990, AT5G43401, sks13, AT1G42888, AT5G45973, AT5G27370, SDF2, HB22, AT2G46930, AT1G72960, SPHK2, AT1G66490, AT4G17140, AT4G27052, AT5G18780,
AT4G07521, ATG8C, XLG2, AT2G16535, AT4G02482, AT1G61255, AT1G48900, AT4G27250, AT1G01930, AT2G06555, AT1G19330, AT2G34655, AT3G27965, AT3G57340, AT3G21010, AT3G32180, HA2, RTFL7, AT3G32305, AT3G54520, AT3G08820, AT4G18335, ATH9, AIRP1, AT4G20230,
AT5G43790, AT4G15390, AT4G33900, DFB, AT4G21895, AT3G11120, AT1G63080, AT1G56418, AT5G41440, MPK4, AT3G18210, AT3G28620, AT1G52700, AT5G66940, AT5G06043, FLA11, AT1G33470, AT2G36630, AT1G07520, AT3G61840, ACO2, AT2G01210, TCP8, AT3G17500, AT1G20390,
MAPKKK5, AT2G13110, AT2G13420, RL4, AT2G41920, ECT1, AT5G12440, SDN2, AT5G38460, AT3G10116, AT5G65320, AT5G20940, AT5G49210, AT1G34095, AT4G18720, AT1G62490, AT5G64100, AT3G54160, WAVE5, ERMO2, AT1G69160, AT5G18330, ABA4, AT1G62095, AT1G47670,
UCC2, PHOS32, AT1G03320, AT5G41540, AT4G11210, AT1G22350, AT5G19165, AT3G14190, AT4G08145, AT1G32110, AT1G70430, AT1G55550, GSTU11, AT5G03495, RCA, AT3G45820, AT5G20840, PUX4, AT4G13620, AT1G09360, NDB1, AT3G13670, AT1G09740, AT4G39020, AT2G15520,
AT1G23180, AT2G30380, AT2G04360, FTRA1, AT3G32925, AT4G38200, AT1G66080, DAU2, AT5G35926, AT3G12981, UPL1, AGP10, AT1G67340, AT4G30630, AT3G55470, RTFL1, AT4G29750, AT2G11610, AT5G59080, RIF10, HDA05, AT4G05616, AT1G75980, MBP1, AT4G31620,
AT1G69110, MYB117, AT2G38304, AT4G11950, AT1G54095, PRP40B, AT3G42090, CRD1, LOJ, AT2G15580, AT3G55020, AT3G58920, AT2G36350, AT2G36600, AT2G33796, FAH1, AT4G00985, GulLO1, AT3G29797, ESP, ACD32.1, AT1G69100, AT1G70870, AT5G17270, ATML1,
AT3G02700, AT1G69660, FLA12, AT1G76954, AT1G67150, RHC2A, UNE12, AT5G06130, AT1G73620, MIR414, THA1, PAP6, AT1G22410, AT5G62780, TBP2, AT5G35380, AT1G15920, AT4G35530, AT1G56210, AT4G11670, AT3G59200, AT5G42720, LPAT3, AT5G18770, AT5G42905,
MIR405d, PI, ABCC11, AT4G28430, AT5G49640, DI19, EXO70D1, TT2, RABG3B, CYB-1, AT2G22580, AT1G52696, AT1G61190, AT3G44780, AT2G12475, NADK1, UGT72B3, AT3G17340, AT2G20030, CHX20, AT4G01895, TRM26, AT5G49110, PIRL6, AT5G19120,
AT5G63940, AT2G32340, SCO2, TOM3, ARP4A, MPK1, AT3G46690, AT1G74130, MYB59, AT2G10430, NIA1, AT5G18610, AT4G02010, AT5G42350, RAV1, scpl39, AT3G06340, AT1G44120, AT3G25720, AT5G13410, EXPA12, AT1G27180, DXPS3, DABB1, TLL1,
AT1G62210, AT2G01372, AT3G29430, AT1G56480, AT2G04036, AT1G66310, AT3G47570, AT3G13650, NCED6, AT1G61060, AT5G62360, DML3, AT3G28865, ABCA1, AT1G18530, AT2G35220, IQD19, AT1G30820, AT2G25210, AT4G11211, LAS1, AT3G59150, XK-2, AT3G16280, EXPA8,
AT1G55530, ATCRT1, AT2G03630, SIGA, OFP18, AT4G34770, SUR1, AT4G16660, AT1G10040, AT3G42542, NAI1, AT1G30170, AT5G13181, AT3G24250, AT5G44770, AT3G55566, AT3G21040, AT2G04460, ATSAC1B, AT2G35738, AT5G36090, POP4, AT4G30820, AT1G47317, AT2G31710,
AT5G42500, AT5G37110, AT1G61170, AT5G12060, AT2G03490, AT4G21890, AT2G01710, AT5G49945, TIFY7, HSFA7A, ALMT6, AT4G10390, PDIL1-5, CYP71A16, CYP71B19, AT1G31670, PP2-B1, AT5G29613, AT5G02920, HSFA1D, CST, AT1G53705, AT3G30211, AT1G10090, CPK30,
UBC17, AT4G30790, AGL97, AT1G47520, SPP2, BAC2, ATRER1A, AT2G12557, EXO70E2, WRKY30, BGAL1, AT5G25270, AT4G37180, SPL2, AT2G36835, AT5G11780, scpl28, AT3G43280, AT3G62900, IQD24, AT3G19300, CIPK4, AT2G02210, AT1G27580, AT3G03560,
AT5G24915, RGF5, AT4G13600, GATA12, AT4G08280, AT1G03687, RTFL17, AT1G34750, AT5G06560, DFL1, AT3G45775, AT4G31110, AT3G04500, AT4G17240, ACBP2, AT5G39410, MES17, MUR4, AT1G35480, AT5G30495, MUG6, AT5G20220, AT4G09890, UGT85A1, AT4G08868,
DGS1, AT5G06330, AT3G29220, WPP3, AT3G45242, AT1G20015, NRPD1B, AT1G63430, XBCP3, AT4G14250, AT5G33432, AT5G41710, AT1G61230, AT3G48510, BAM4, AT1G22970, AT2G35900, AT3G44390, AT4G18692, AT5G35960, CDS1, AT1G44790, AT4G27590, CIL, AT3G50880,
AT2G10735, AT1G64450, AT4G08092, AT5G58200, AT1G24570, PUB17, AT5G11010, AT1G29080, VAP27-2, CPK23, AT2G42190, MIR160c, APS2, AT5G28890, AT1G17145, CKA1, AT1G26790, AT4G35160, AT5G20160, AT1G64510, SUA, AT3G01230, AT1G41810, ITPK4, RAD23C,
AT2G39170, AT2G41970, FPF1, AT4G40050, AT4G35820, AT5G28894, AT5G15254, AT1G78530, AT3G16800, AT1G54860, AT1G27660, WRKY53, AT5G04045, AT3G03930, AT1G20550, AT3G01350, CPR1, CYP710A4, BPC3, HSP81-3, AT4G08310, AT5G43695, AT3G17350, AT1G61165, AT5G27950,
AT2G13760, AT2G32885, CYP705A3, NDPK2, AT5G14440, GSTU5, AT2G22420, AT4G09940, AGL39, AT5G42640, AT2G09956, AT1G66850, AT1G64625, PSK1, SVR7, LTL1, TIM44-2, AT1G74410, AT5G24340, ATX1, AT3G42770, AT4G26470, AT2G12900, PTAC9, TLP9,
AT3G20557, AT1G62950, AT5G09960, CHX12, MIR157b, AT3G26130, AT1G47780, AT4G09580, KCS12, APK, PSD2, AT4G09090, WRKY61, AT4G10200, SRF5, AT4G07720, AT2G07030, AT3G43573, PEX3-1, RAN4, TPI, AT2G14730, AT1G03180, AT5G33365, AT3G55070,
AT3G28770, LOG8, PERK8, AT4G09440, AT5G11140, AT1G61390, AT2G31210, AT4G18870, AT4G28330, AT4G22490, NRT1.1, AT4G39240, TOPP2, KNAT2, AT4G06477, AT3G04855, AT2G16870, AT1G15290, AT4G18280, AT5G45290, AT1G62420, HCHIB, AT1G66530, AT5G10820, ROPGEF14,
LOG1, RCI3, Prx37, LTP12, AT3G02300, AT3G22022, EMB1030, AT5G36240, AT1G48912, AT4G26940, AT1G44286, AT2G40205, AT5G35580, AT4G31280, AT1G17390, AT3G46800, ALA1, ABAP1, CUL1, AT4G29600, ARK3, NAC13, AT5G29031, AT4G27680, CWLP,
CHX21, TPS8, AT1G69080, AT1G55070, AT4G29930, ARF17, AT4G33590, AT2G34350, AT1G12250, AT4G31460, AT1G03457, MDAR1, AT5G36925, AT1G16220, MSS3, CHR17, YDA, EMB2771, AT5G29624, AT2G47740, MEE15, DR4, CYP721A1, WRKY34, AT2G48020,
AT1G22767, AT5G67050, AT4G08660, AT3G26350, AT5G35280, ALY2, AT5G34852, AT5G32136, AT4G10230, AT1G44940, AT1G48080, alpha-ADR, ATM2, AT5G47540, AT1G32360, AT1G31030, MLO7, SWEET9, AT4G12370, AT5G04460, AT1G31910, CHR8, AT3G30859, CDKB2;1, AT3G28040,
MIR169l, AT4G05310, AT2G24760, ARA4, ALDH10A8, AT2G34480, AGP6, AT5G18900, MMZ2, LCR43, AT5G54360, OFP1, AT5G01290, AT5G45520, AT5G26770, XGD1, BGLU32, AOR, AT5G46105, AT4G01575, AT5G62150, AT1G34300, AT2G14510, AT3G47280, AT5G28525,
FLS6, PRMT4A, AT5G09755, ATL4, AT2G13520, AT4G08876, AT1G75510, PBB2, WOX1, ATB' GAMMA, PLC5, AT2G05350, AT5G05090, SFH3, AT3G52490, AT5G11360, AT5G26617, MC3, AT1G01250, AT4G10613, AT3G15120, AT1G19115, AT3G03510, AT3G09440, AT2G18770,
AT5G22555, AT3G11130, AT1G36060, AT2G43340, AT4G08072, AT2G26120, ABCG38, CAM9, AT5G28143, AT3G30300, MIR165b, GH9B8, PAO1, PDF1.3, AT3G29140, U1A, AT5G67090, BGLU33, AT1G23350, AT5G17600, AT4G11175, AT5G44440, AT2G35120, AT4G38950, SEP3,
AT3G12345, AT3G05937, AT2G18490, AT2G38710, AT1G16000, COX15, AT5G25615, ENODL9, NF-YC9, CYTC6A, AT1G49360, AT4G26030, ZIP3, CYP705A24, AT5G03130, AT2G16405, ENODL5, AT3G30843, AT5G17570, AT2G18530, AT4G40045, AT5G07740, NHD1, PLA-I{beta]2, MYB87,
RRP41, IMPA-4, IDH2, ADSS, AT1G76880, AT5G20800, AT3G10260, GATA6, AT1G45150, AT3G06019, AT5G21280, AT1G70200, AT3G10950, SOS3, AT2G46662, EXLB1, PBP1, AT2G04305, TPS11, FC2, DME, PSKR2, AFP2, AT1G74800, AT3G50910,
AT3G08762, STY17, AT3G57310, AT1G47300, LYK3, AT2G11620, AT2G37150, AT5G56910, AT1G54790, ABCG3, AT3G18020, VLN5, NAT7, AT1G32020, AT5G25210, AT2G13895, AT3G06750, AT2G21640, FNR2, BBX8, AT1G75550, AT1G67148, AT1G44920, IQD25, nPAP,
AT5G53420, CW9, AT4G11290, AT5G07410, AT1G22030, BES1, AT3G04721, AT1G31220, RLP11, ICK5, AT2G40925, CCC1, AT2G41835, VAMP724, AT3G59350, AT5G66340, AT4G21240, AT5G25560, AT2G14520, AT1G71070, ATBRXL2, NTRC, AT4G31441, AT4G21420, AT4G11940,
AT1G10120, SPC98, AT1G44085, VPS34, BBX30, AAP5, AT2G43730, AT4G31340, AT2G05320, AT5G56830, AT1G52050, AT3G25577, DEG13, AT3G11420, AT1G53950, UPS1, NUDX13, AT3G29634, bZIP75, AT3G53950, AT1G79060, OXS2, AT1G18410, UGT76C2, ADS1,
PRXCB, AT4G13572, IAA1, YUC4, AT5G40460, AT1G10410, AT3G50755, AT1G21440, WRKY70, AT3G43900, AT2G06880, ATPMEPCRD, ATL43, KP1, AT3G33004, ORP2A, AT5G49260, AT3G57950, AT1G74458, AT5G41810, AT3G30745, AT3G42251, AT1G50470, NSP4, PAF2,
SCL14, SK11, MEE9, LCR12, AT2G05270, AT5G53775, AT5G12240, CLE2, AT1G43897, AT4G06646, AT4G33700, AT2G10931, EXO70E1, ATSRL1, AT2G25120, PDF2, AT1G34500, AT1G61260, SS2, TPS4, AT2G16270, AT2G42140, AT2G24545, AT3G42590, AT3G25182,
AT3G21460, AT1G33250, AT3G11380, RTFL21, MES12, AT3G25870, AT2G16180, AT5G47950, AT3G53690, AT2G18920, AT2G44850, AT2G33435, ACD6, AT1G35365, ATMS1, FBR12, AT1G02060, WOX14, AT1G53640, AT1G36580, BIM1, AT1G73040, ADC2, AT1G22630, AT5G49440,
AT1G16640, AT5G41620, AT5G05650, ST2A, AT1G03240, WRKY64, AT1G30925, emb1441, AT1G63205, AT4G08650, MOR1, RCK, AT4G25150, AT2G16810, AT2G15740, AT4G12115, sks18, ALG10, AT1G09550, AT5G18420, AT1G62510, AT2G20463, AT5G42325, AT4G26130, AT2G27340,
AER, CRCK1, AT4G25790, AT5G10625, AT5G50150, AT3G59190, CDSP32, AT4G09644, ACT9, ARF20, CYP705A12, AT1G28395, BIGYIN, FHY3, PERK14, AT5G57910, AT5G33370, AT5G42170, AT3G07260, LON3, AT2G43150, SUVH6, AT2G19160, HPL1, FBS3,
NFU1, TASIR-ARF, PETC, BGAL17, GLOX1, ACX4, LOL2, AT1G64920, ASA1, ALDH11A3, MGP3, AT3G54040, FHL, BGLU9, AT2G36402, EGY1, AT3G14172, RGF4, AT2G41050, AT1G76620, HKT1, AT3G54070, AT4G15270, HAC5, ACC2,
DOGT1, AT3G44960, AT5G38650, AT3G28540, MIR825, AT3G43730, GMII, AT3G25670, AT3G23145, MYB41, MSRB7, AT4G31260, AT4G13790, SWI2, AT5G12043, AT1G40470, ECP63, AT3G54780, AT4G09930, AT1G52710, AT3G03240, SHP2, COL5, ATR2, AT1G56620,
AT1G51000, AT2G19650, AT3G28956, AT5G42203, IBH1, AT1G78450, ACLA-3, AT3G25495, AT5G11220, AT2G28510, AT5G13250, scpl31, AT4G30600, AT4G31030, PK3, FBW2, AT1G69450, AT5G23370, AT3G50560, AT4G22233, APRL7, AT4G08695, DRM2, AT3G56277, VAMP727,
AGP5, AT1G55590, AT5G45540, AT5G45113, HB-2, AT2G05025, AT5G02430, AT1G68970, GIS2, AT5G11560, AT4G01865, IQD29, AT5G39840, AT2G03100, ABCC1, AT5G10960, AT1G03050, AT1G68160, AT3G26539, AT1G54620, TCP9, SYP124, AT3G08660, AT3G09850, GA20OX5,
AT5G24879, GSTU12, AT3G52240, AT1G71240, AT4G28200, AT2G13350, AT1G34530, AT5G55010, AT4G15755, AT5G47690, AT3G49950, AT3G60800, AT3G21680, DER1, AT4G04180, AT4G28397, AT1G50603, GC1, AT2G18193, AT4G32480, ATG18D, NUDT12, AT3G63340, AT4G12280, AT5G01950,
AT5G65575, AT1G35745, AT1G31380, TRM24, AT1G68905, AT1G72600, AT5G14120, RPN10, AT5G17960, AT2G21680, AT1G80520, THO5, AT5G54661, AT2G36670, HMA2, AT2G33520, DWF1, DHDPS1, AT2G04500, SVL4, AT5G17700, UVH6, KUOX1, PFK1, AT2G24625,
MES5, AT3G15610, AT5G01080, AT1G37000, SSL1, AT3G06670, XIC, AT1G65760, AT3G28650, AT3G33055, NRPB12, FRS12, AT1G53645, TPR7, CYP97A3, AT2G24700, AT3G24420, AGL33, AT1G66510, WRKY35, RTFL5, PPI2, AT4G39360, AT4G10290, TAF7,
RGP1, GLT1, AT4G04525, AT1G45332, AT5G07820, AT1G21530, CYP707A2, AT2G34080, AT5G42570, SCAB1, AT2G25605, AT1G03280, AT4G22980, KNAT7, ABF4, AT3G45080, NIP1;2, AT3G58440, AT4G01290, AT5G06060, AT1G66480, AT2G10980, ARPC1A, AT2G19796, GLDP1,
AT3G22810, AT1G62333, AT2G26695, AT3G22530, AT5G57391, AT3G14410, AT2G23330, AT2G31520, RABG3A, AT2G34170, PIP5K1, MYB46, AT3G25910, PRF1, GDU2, AT5G53490, TIM, AT2G10120, SERK4, AT1G02070, G6PD5, AT2G06020, AT3G44790, PR-1-LIKE, AT3G26440,
KUP6, AT2G04037, AT1G71280, AT4G21870, SCC3, AT3G47980, LTP3, AT1G64700, AT4G33120, RLP6, ANN6, AT4G17650, FAD2, AT3G43144, AT1G32928, AT1G77610, AT4G08790, AT1G04171, AT2G13851, AT1G70360, CIPK8, AT2G19340, AT1G12050, AT5G52770, AT1G67200,
PHOS34, AT5G12880, XBAT31, AZG2, bZIP23, GPK1, RANGAP2, UGE3, AT1G36970, AT3G19880, AT1G56553, PHR1, NAC070, AT3G22275, AT1G17300, CBF4, AT2G21860, AT4G24610, AT4G16470, MIR400, AT4G28703, AT4G13530, AT2G24750, AT4G19520, AT5G35560,
AT5G15680, PDIL5-3, AT4G29110, AT2G07640, AT5G27705, AT5G04680, HSC70-1, AT5G41750, RBOHD, AT4G08262, AT5G28670, AT5G17080, MYB1, PME38, AT5G28250, ACA10, LHCB4.3, PIP1C, AT1G53800, AT5G49280, MUM2, TBL23, GLX1, AT3G09080, AT4G15720,
AT1G38185, GLU1, CUL4, HB53, AT1G21380, TTN8, AT5G38510, AT2G22802, GATA20, AT3G28660, CAM4, AT5G51410, AT2G05890, AT1G63105, sks17, AT3G20930, AT3G43635, AT1G15840, GATA26, AT1G47625, AT3G28899, AT4G21705, Cand7, AT3G56230, AT2G24830,
AT3G10790, AT5G65015, WOX11, AT2G34340, AT3G12012, AT4G08056, TIC110, AT1G78070, AT5G23250, ABCB15, DUF4, AT5G51470, SULTR3;4, RAD23D, MUB6, AT3G57110, AT1G10810, AT2G05760, UBP26, FAR5, AT3G62560, NAC096, AT1G47278, AT4G12150, AT5G08240,
AT5G06685, AT5G67460, AT1G67900, HEC3, AT5G01720, AT5G67340, AT1G73810, RBP45A, AT5G02740, AT2G27430, ATK5, AT5G27750, VIN3, AT5G54410, AT2G13990, AT5G41120, CNGC14, AT4G36600, AT4G29980, AT4G26630, PIP2;8, DTA2, AT3G22070, ABI4, LNG1,
AT5G51650, AT1G51410, NTL9, SDG16, MAPR3, AT5G42910, AT3G51470, STZ, AT3G45670, TT16, BZIP28, SOG1, AT4G34630, ARFB1A, AT4G02320, AT5G51880, AT1G51080, AT5G58790, CYP710A1, POLGAMMA1, AT1G28090, AT2G45670, GSR 1, PSI-P, AT3G49340,
AT4G14370, GATA27, AT3G51980, AT5G04310, AT5G28497, AT2G29010, AT5G28698, AT3G27590, AT5G03600, RS41, PAP12, ARD3, AT1G62130, AT1G36210, AT5G13770, AT5G38910, AT5G41380, AT1G75810, AT3G04970, AT2G28780, AT2G41570, AT1G64290, AT4G16550, SYP52, AT4G32800,
ML5, AT5G23480, AT4G12410, AT2G18140, AT3G20890, AT5G27140, AT1G22067, AT1G27300, ENODL19, AT3G11760, AT1G73920, CYP86C2, AIR3, AT5G49610, AT1G32190, CYP706A6, RGLG1, PIL2, AT2G06660, AT5G49530, AT1G43171, AT3G54830, SYCO ARATH, AT4G08098, AT4G01410,
AT4G32295, AT5G62750, AT2G13690, AT1G69460, AT5G07970, AT4G10360, MYB113, AT1G62760, CYP76C3, AT5G65676, AT5G17390, AT2G17630, ICK1, STP4, AT4G06700, ERD15, HB20, AT3G53550, AT1G25240, pde194, LHT7, AT5G52880, AT1G78030, bHLH121, AT5G58610,
AT3G05500, AT3G19360, AT2G40520, AT4G03480, AT5G27820, AT2G12945, SDG14, MYB105, AT1G13380, ATCSA-1, AT5G42825, BOR5, AT1G54240, BGLU19, AT5G47928, NAKR1, AT2G07170, PUM13, AT1G14205, MIRO1, AT1G59710, AGC2-1, AT4G04000, AT3G27340, AT3G28710,
AT3G42190, PAE2, AT5G14360, AT3G02860, PFD6, ECT9, AT5G55530, FRS7, AT4G36370, AT1G47470, ETFQO, AT5G02550, AT2G40116, GLR1.1, REV3, AT4G39420, AT1G33440, AT2G24460, ARI7, AT3G27700, AT5G10504, AT4G13040, AT2G02110, bZIP16, CSLA01,
AT2G37670, AT2G40420, AT3G44410, FDM4, AT2G22088, AT4G33150, AT3G52500, AT1G66860, AT1G18740, AT3G47490, AT3G57910, AT5G58787, PUM19, AT4G23440, AT4G27640, ADK2, AT3G47250, PRA1.B6, AT1G76070, CYCB2;2, PROT2, NCED5, MPB2C, AT3G45252, WAK5,
AT3G26590, PUP4, P4H5, PP2-B6, AT2G12760, AT5G06260, AT1G03610, CKX3, AT3G03920, PRORP3, ADT2, AT3G01328, AT2G07505, AT1G30740, SUS1, AT5G26840, AT2G15240, GGPS3, AT5G40530, AT5G43745, AT3G52480, TRM19, LUP1, AT5G64572, TCP12,
ACA9, AT3G45490, APL, AT5G06670, MAKR2, AT4G34555, MRN1, SRO3, OBF5, LSH7, AT3G30170, AT5G26670, AT1G26940, AT4G35270, AT3G63460, LARP1c, DPB, LCR39, AT3G44171, AT2G36950, AT3G23740, AT3G27030, AT5G43455, AT1G61930, AT1G55221,
AT3G53170, AT2G22345, AT4G30470, NAC050, AT1G71828, SZF1, RECQ4A, DPBF2, AT1G26680, AT1G36622, NAC052, AT1G60120, ABCG34, AT2G29510, AT5G25840, AT4G00905, AXL, AT2G37540, AT1G57810, AT1G20816, CYP76C5, AT2G43140, AT2G14843, AT3G60150, SPPL4,
PUX2, AT5G28170, AT2G18190, AT5G57790, AT3G25014, SGB1, HDA18, AT1G52155, AT1G76740, AT1G36220, AT3G22870, AT5G01881, AT4G32600, AT3G29170, AT4G38790, AT1G27385, AT4G22810, AT1G63540, RGP5, AT2G25530, AT2G01790, AT4G34065, AT5G23850, AT1G47655, AT2G46550,
GATA19, AT1G42350, AT5G38220, AT4G08967, AT1G31730, AT4G14358, WRI1, BZO1, GYRB1, AT5G25970, CBR, AT1G78400, ZML1, AT1G31485, AT1G13360, ECT11, RHS8, AT1G60990, COPT4, AT4G23520, AT5G65000, MEE56, ARF10, AT3G11880, AT4G08550,
VPS54, AT2G25500, AMT1;2, AT5G10455, AT5G44065, AT4G37608, AT3G30705, UNE15, AT3G02760, AT2G12770, MIR396a, ARCK1, AT5G06010, AT1G12190, AT4G26290, AT1G08350, AT2G11870, AT5G15360, EXO70F1, AT3G29130, AVP1, AT1G15640, NET1C, AT3G20395, AT2G23171,
AT3G30416, AT2G13363, AT5G50180, AT1G79030, AT2G12510, ACHT4, BSK2, AT4G02580, PSAO, MFDX2, AT1G49490, NF-YB12, AT5G18840, AT1G36940, AT1G57650, AT5G43720, CTEXP, AT1G67530, EP1, AT3G59450, AT1G14680, AT5G32470, DAR2, AT1G55470, MEE38,
AT2G26500, CAM8, OFP8, AT1G33055, TOC120, AT1G36650, AT2G06040, AT3G21100, DFD, AT1G73530, AT2G11800, AT4G12060, AT2G07090, MC6, MEF20, AT5G25770, POP1, WRKY41, AT5G01225, GUS2, AT4G00390, AT5G38365, OPT7, AT3G33530, PUB15,
AT3G29431, ATHB-15, ALA2, NPR3, AT3G29185, GSTT3, AT3G59660, AT3G44450, OFP2, NS1, QUL1, AT5G01850, ILL1, FP3, LAC8, DAR6, AT5G43260, AT4G24973, AT4G13440, IQD18, EXO70H5, AT4G22730, HTR11, AT4G34881, AT4G32030,
AT3G05193, AT3G22490, TPR3, AT1G01880, AT1G51130, RKD2, GONST5, AT4G24060, IRT3, AT5G40490, PAP25, AT4G31351, AT1G51802, AT3G45210, SIM, NPGR2, RR24, AT4G38030, LACS6, MBR1, AT1G72720, BOA, TH9, AT3G56930, AT1G32415,
RGE1, AT2G27228, AT5G15845, AT5G42635, AT3G31440, AT3G25790, AT2G33010, MORF4, RFL1, SP1L4, CPK17, AT3G06620, AT4G02610, AT5G40810, AT4G22440, AT2G37520, AT4G10260, AT1G45170, AT3G43521, G1, AT1G19880, MOB1-like, AT3G42130, ATS3, CA2,
AT1G06060, AT5G06830, FUT4, AT4G08134, ENODL15, AT3G56510, AT2G25220, AT3G19470, AT2G20650, AT4G33420, LOG4, PDCB4, VEP1, SIGE, AT1G06960, TRM22, AT2G20723, AT4G13360, Tic32-IVa, AT5G28515, AT1G51405, D6PK, AT2G28970, AT4G37240, AT5G15802,
OEP16-1, AT2G27560, AT1G60130, AT5G51195, AT1G68080, AT5G46645, AT5G09340, BUB3.2, AT4G31330, AT3G43750, HB-12, AT1G31210, CLE18, AT3G62080, AT1G47910, AT1G01630, AT1G56423, AT3G24760, LECRKA4.1, KOB1, AT4G01671, AT3G20898, FBS1, BEL10, AT2G01630,
DCP5-L, AT1G08910, AT5G62130, AT5G04880, AT5G35945, AT1G71710, FH6, ITPK1, AT5G19900, CYP705A32, AT5G38370, AT4G21740, AT1G61660, AT5G23830, AT3G02620, AT4G25310, KRP6, NF-YA1, SIEL, AT2G23755, AT2G27090, SNRK2.10, AT4G23120, AT2G41910, HL,
AT1G11710, ZAT11, AT5G51570, GDI1, HSP91, AT3G47200, AT1G73350, AT4G08151, AT2G36026, IRX14, XCP2, AT1G11265, AT1G66855, AT5G48750, AT2G13720, AT5G46780, AT3G04960, AT1G26921, TOC132, eIF6A, ABCG4, AT4G19829, CYP96A8, MSRB6, AT1G16310,
AT4G33070, AT3G57160, FD, AT4G21903, AT1G20132, AT1G70505, iqd9, AGO5, AT1G20530, AT1G33070, AT4G25980, AT2G34010, AT1G31258, XTH30, SAUR9, AT3G11640, MIR418, AT1G58120, MAPKKK15, AT5G29890, AT1G48598, MYB84, LCR27, MGH3, AT3G26890,
AT4G16360, AT5G53140, SCRL27, AT3G16070, PnsL1, AT2G40770, AT3G23270, HB40, AT3G08490, AT3G55080, PUB23, ABCB9, AT4G32360, AT2G07791, FATB, AT1G55360, SNL3, AT1G09290, AT3G52640, AT1G75710, AT3G46470, AT3G15740, AT1G02600, AT4G15970, AT1G14686,
AT2G06875, AT4G11750, MIR399c, AT5G46730, AT3G62990, AT5G26280, AT5G01710, AT1G45165, PGK1, PMEPCRF, AT1G34030, AT5G24570, SHM2, AT1G14710, AT5G04500, QUL2, CESA9, SAUR24, AT4G07950, AT3G28685, AT4G20320, AT3G24750, AT2G11330, AT3G05858, PNT1,
AT5G07310, AT4G23720, PREP2, AT3G03852, AT5G25820, AT5G66560, AT5G10410, ATLIG4, CYP71B36, AT3G54440, BAT1, AT3G53320, SDH4, AT3G43220, AT2G46900, AT3G31910, AOC4, AT3G56720, PERK3, ZIGA4, AT5G38340, AT1G24686, HB23, CYP708A2, AT3G23620,
AT4G00890, AT3G30803, DXR, AT4G07820, AT3G26935, SCY1, AT2G33350, HAP8, AT3G49560, AT2G05820, AT4G06508, AT1G35290, AT3G13190, RBCS3B, AT3G44970, AT5G25440, AT3G47965, AT4G29281, AT3G31310, ECT4, AT5G28237, AT5G28690, CP1, AGL87, AT4G08430,
AT2G25270, AT1G36030, AT3G31320, RHS13, GILT, AT3G49630, AT5G60700, AT3G48275, AT2G24440, AT2G22200, MPK16, AT3G58880, AT5G27240, LCR50, BSK3, GTL1, AT1G54070, AT3G45330, AT1G70990, SPDS3, AT5G19960, AT1G55050, AT2G19970, PME31, AT3G14830,
AT1G17285, NAC012, PKT3, SP1L5, AT2G03110, AT1G51355, IQD6, AT4G15120, FKD1, CRK20, AT3G30582, AT4G34420, AT1G33785, AT2G14600, PME7, AT2G47890, MIR858a, AT4G28670, AT1G28007, OSB3, AT4G21192, AT4G07786, GALS2, AT2G15030, AT3G23690,
AT1G29980, AT4G14096, AT2G02498, AT1G28135, CcdA, AT2G26940, AT4G00872, MIR319b, PHB3, AT5G31302, AT5G55056, AT4G12100, AT2G23985, PIP2E, AT3G14431, AT5G04670, AT5G61190, AT1G53120, AT4G08555, AT1G50930, AT5G43310, HCA2, AT2G22426, AT2G35580, DPL1,
AT3G44705, BIP1, RALFL24, AT3G14430, AT1G55675, AT1G02190, AT1G02460, AT3G62010, AT5G26912, AT3G57958, AT5G35413, CLO4, PETE1, AT1G29730, AT4G39170, AT1G05240, AT3G07920, AT2G47570, ORC4, AT1G36936, AT3G57070, AT1G62410, SYN3, GlcNAc1pUT2, AT2G13840,
ALPHA-VPE, emb1027, AT2G23680, AT5G67550, RKP, AT4G01460, AT2G25920, WRKY65, UBC3, TBL8, AT5G26320, EDA18, AT4G37830, BCAT-1, SAC3A, RAB7A, AT2G04110, AT2G10550, MYB50, AT5G49370, BRI1, AT5G17470, ckl8, AT5G10710, AT3G25580,
OPT5, FAR1, ANT1, AT4G10440, AT3G51180, AT5G53820, AT3G30281, AT2G20060, AT3G28190, AT2G04580, AT3G15680, AT4G11230, AT1G76550, AT5G49800, AT3G57570, AT1G30340, EDA11, FC1, AT5G52740, APK1A, AT5G33410, GAUT7, NKS1, AT3G03550, PLL4,
AT3G28855, AT3G62097, AT4G22790, AT1G74320, AT3G57210, PHT4;3, POK2, MYB90, GOA, SRS5, UGT72E1, ERL1, AT5G40750, AT5G59770, AT3G20640, AT1G33530, MEF29, AT4G08076, AT4G03590, AT3G23650, AT4G14160, AT1G28640, AT5G61520, AT2G45360, BGAL12,
SK2, AT3G44330, AT4G04960, AT2G36470, AT1G17680, AT3G50800, MIR173, PIPK10, LCR37, AT5G47229, CYP72C1, AT1G33612, AT4G34750, AT3G32445, AT1G02620, AT2G32240, SNAP29, AT1G26290, AT4G00124, AT1G64310, AT5G57100, AIR9, AT5G36280, RPP8, TAP38,
AT3G62930, AT4G18905, AT1G33860, PHYE, AT5G66930, PRP40C, DEAR2, AT3G30885, AT2G41550, DRP3A, BLH2, GRP19, AT2G14860, HSFA8, AT5G47030, AT5G25410, AT4G03260, ACT7, AGL34, AT1G66870, AT1G53220, LPR2, AT5G09780, IBR5, AT5G50290,
GR1, AT5G13980, 4CL3, SIS, AT4G26060, AT5G59732, AT4G36052, APY1, AT1G68238, AT5G50740, ftsh4, AT1G36200, AT1G31850, TCP16, AT1G17500, IIL1, AT4G32790, AT1G19835, AT1G08050, AGP21, AT1G48870, AT1G29470, AT5G38155, ABCB25, ORP4C,
AT1G20670, AT1G55260, UGE1, AT1G02210, DL3, CLT3, AT2G25185, AT2G13547, AT5G57010, AT4G17453, AT2G34190, AT3G21481, NIK2, AT5G21100, AT2G10960, AT5G12470, AT3G56570, AT2G18938, AT3G29618, AT2G47440, AT3G22136, AT1G75890, AOP2, UGT85A7, AT4G01590,
COR47, MES11, AT2G16385, AT4G16380, AT1G25320, AT4G31440, AT4G22310, AT5G35737, PAS2, AT4G08230, AT2G02900, AT5G61560, AT1G51810, AT4G19360, WRKY42, AT5G40270, AT3G14780, AT1G22180, AT3G43770, AT1G16670, AT2G17110, LCR85, FIM1, TMAC2, RAT5,
AT5G11370, AT4G06572, AT5G55780, AT4G10060, UMAMIT45, PLDGAMMA1, AT3G21933, AT3G58020, MAD1, AT2G03822, AT2G07360, TAS3, AT1G47790, AT1G75400, ERF7, AT2G01422, AT3G59068, PAP15, CRK36, AT3G56520, ZFP7, SNZ, ATSPS4F, ARIA, ZIFL1,
ABI1, P5CS2, AT4G35940, AT2G03500, AT5G39471, AT3G18180, GAMT2, AT1G10717, AT1G17090, AT1G07100, AT5G08540, TRM15, PK1B, AT3G49930, AT3G13030, AT1G07760, AT1G72690, AT1G80280, AT2G23920, AT1G28080, AT2G03260, AT2G24696, AT2G03000, AT5G44520, CYP702A8,
AT3G19200, TGA6, CHR42, GONST1, AT4G19430, AT3G57000, AT1G23560, NTRA, MAPKKK18, AT1G23830, AT4G31660, AT4G37553, AT1G60150, CEL3, RALFL13, AT1G21245, HYD1, BOP1, AT3G29033, AT4G31410, AT4G03490, AT5G23890, GTE4, AT5G17660, HAC2,
AT3G23245, AT1G03260, AT2G38610, AT3G28950, AT5G49555, AT2G26110, XTH29, AT4G32378, AT1G69485, AT5G51530, AT4G12334, BLH7, AT1G41840, VFB1, XTH10, ATBFRUCT1, PIP2;5, AT2G30960, AT5G56040, HIR2, SNAP33, AT3G51670, AT4G02950, LCR63, RRF,
AT4G14490, AT3G15980, AT5G19315, EBF1, PIP, AT4G19570, PUB25, AT1G05540, RPB5E, AT5G25170, OPR3, AT4G26040, AT2G40200, AT5G02540, RALFL32, AT1G80400, AT1G74440, AT1G69350, MYB80, UMAMIT11, CRF11, ATR, AT1G02490, AT5G38600, AT5G37840,
cPT6, GATA9, KRP2, Nek7, AT4G13800, AT2G06985, Fh5, AT1G10610, AT5G05830, AT2G16340, NRPD2A, CKX5, BZO2H3, AT4G12290, AT1G10682, YAB5, AT2G12385, AT2G05540, AT5G35725, AT5G55860, AT1G75060, AT4G07790, AT1G37090, AT5G24840, PLP6,
AT4G39900, AT4G16024, AT1G77932, AT2G07600, AT2G31390, AT1G23170, SDG37, AT2G01780, AT2G43240, AT5G44040, AT5G64710, FMO, AtMYB103, ABCG18, AT1G30050, ERA1, LCR30, XPB1, EMB3120, AT1G36730, AT5G29054, AT3G02080, AT3G13740, AT1G57790, AT4G18810
